Organism: Homo sapiens
Source: DisGeNET, curated associations
Class: Disease or Syndrome

Associated genes (4):
- CYP7B1 (cytochrome P450 family 7 subfamily B member 1): score 0.30; CTD; 1 papers
- TECPR2 (tectonin beta-propeller repeat containing 2): score 0.30; CTD; 1 papers
- PQBP1 (polyglutamine binding protein 1): score 0.30; CTD; 1 papers
- PNPLA6 (patatin like domain 6, lysophospholipase): score 0.30; CTD; 1 papers

Disease: Hereditary X-Linked Recessive Spastic Paraplegia
UMLS: C0751604
